# 3M complex (GO:1990393)

Organism: Homo sapiens
Source: miEAA, GO Annotations indirect mature

microRNAs (27):
hsa-miR-6720-5p, hsa-miR-5189-5p, hsa-miR-6849-3p, hsa-miR-759, hsa-miR-508-5p, hsa-miR-196a-3p, hsa-miR-661, hsa-miR-4797-5p, hsa-miR-769-5p, hsa-miR-766-3p, hsa-miR-10b-5p, hsa-miR-7703, hsa-miR-149-5p, hsa-miR-6512-3p, hsa-miR-1285-3p, hsa-miR-939-3p, hsa-miR-4725-5p, hsa-miR-4786-5p, hsa-miR-335-5p, hsa-miR-3187-5p, hsa-miR-193a-3p, hsa-miR-10a-5p, hsa-miR-4793-3p, hsa-miR-6860, hsa-miR-5586-3p,
hsa-miR-612, hsa-miR-4252
